# fatty acid biosynthetic process (GO:0006633)

Organism: Danio rerio
Source: FishEnrichr library GO Biological Process 2018
Set type: genes annotated to a Gene Ontology biological process

Genes (30):
abhd2a, abhd2b, abhd3, aclya, aclyb, acot7, acsm3, asah2, cbr4, elovl1a, elovl1b, elovl2, elovl4a, elovl4b, elovl5, elovl6, elovl6l, elovl7a, elovl7b, elovl8a, elovl8b, hacd1, hacd2, hacd3, lias,
si:ch73-41h24, tecra, tecrb, tecrl2a, tecrl2b
